# GO0060665 regulation of branching involved in salivary gland morphogenesis by mesenchymal epithelial signaling

Organism: Rattus norvegicus
Source: miEAA, miRWalk GO mature

microRNAs (1):
rno-miR-214-3p
